Organism: Drosophila melanogaster
Source: FlyEnrichr library GO Biological Process GeneRIF Predicted zscore
Set type: genes predicted for the term from their co-expression with genes already linked to it

Genes (115):
- 18w (18 wheeler)
- ab (abrupt)
- AGO1 (Argonaute-1)
- Ance (Angiotensin converting enzyme)
- ara (araucan)
- B-H1 (BarH1)
- B-H2 (BarH2)
- bou (boudin)
- bowl (brother of odd with entrails limited)
- Cad96Ca (Cadherin 96Ca)
- Cad99C (Cadherin 99C)
- chn (charlatan)
- ci (cubitus interruptus)
- Cirl (Calcium-independent receptor for alpha-latrotoxin)
- comm (commissureless)
- crb (crumbs)
- CtBP (C-terminal Binding Protein)
- dac (dachshund)
- Dad (Daughters against dpp)
- dally (division abnormally delayed)
- Delta (delta)
- Dlish (Dachs ligand with SH3s)
- Dll (Distal-less)
- Doc2 (Dorsocross2)
- dpp (decapentaplegic)
- drl (derailed)
- ds (dachsous)
- ec (echinus)
- ed (echinoid)
- Egfr (Epidermal growth factor receptor)
- elB (elbow B)
- emc (extra macrochaetae)
- en (engrailed)
- Eph (Eph receptor tyrosine kinase)
- esn (espinas)
- exd (extradenticle)
- eyg (eyegone)
- Fas3 (Fasciclin 3)
- fj (four-jointed)
- fng (fringe)
- ft (fat)
- fw (furrowed)
- fz2 (frizzled 2)
- Gfat1 (Glutamine:fructose-6-phosphate aminotransferase 1)
- Gli (Gliotactin)
- grh (grainy head)
- grn (grain)
- gukh (GUK-holder)
- hbs (hibris)
- heph (hephaestus)
- hh (hedgehog)
- hth (homothorax)
- ihog (interference hedgehog)
- Inx2 (Innexin 2)
- Inx3 (Innexin 3)
- jing (jing)
- kkv (krotzkopf verkehrt)
- knk (knickkopf)
- Lac (Lachesin)
- lbl (ladybird late)
- Lrt (Leucine-rich tendon-specific protein)
- mav (maverick)
- mid (midline)
- mirr (mirror)
- mth (methuselah)
- N (Notch)
- nkd (naked cuticle)
- noc (no ocelli)
- Nrg (Neuroglian)
- Nrx-IV (Neurexin IV)
- numb (numb)
- ogre (optic ganglion reduced)
- pk (prickle)
- PKD (Protein Kinase D)
- PlexB (Plexin B)
- Psi (P-element somatic inhibitor)
- qsm (quasimodo)
- rn (rotund)
- robo2 (roundabout 2)
- rols (rolling pebbles)
- salm (spalt major)
- salr (spalt-related)
- sano (serrano)
- sas (stranded at second)
- sca (scabrous)
- sdk (sidekick)
- sdt (stardust)
- Sema2b (Semaphorin 2b)
- Ser (Serrate)
- shf (shifted)
- shg (shotgun)
- sinu (sinuous)
- so (sine oculis)
- Sp1 (Sp1)
- ss (spineless)
- stan (starry night)
- Sxl (Sex lethal)
- TBPH (TAR DNA-binding protein-43 homolog)
- Ten-a (Tenascin accessory)
- TfAP-2 (Transcription factor AP-2)
- ths (thisbe)
- tkv (thickveins)
- tnc (tenectin)
- Toll-7 (Toll-7)
- Tollo (tollo)
- toy (twin of eyeless)
- trn (tartan)
- tup (tailup)
- uif (uninflatable)
- vari (varicose)
- vg (vestigial)
- wg (wingless)
- wit (wishful thinking)
- wnd (wallenda)
- Wnt5 (Wnt oncogene analog 5)

Gene set: regulation of embryonic development (GO:0045995)
